Organism: Canis lupus familiaris
Source: Gene Ontology annotations
Aspect: biological process
Evidence codes: IEA electronic annotation

Genes annotated directly (1):
- MYO1A (myosin IA): involved in, IEA

Further genes annotated to more specific terms (76):
A0A8I3P4P5 DYNC1I1 RAB17 BLOC1S5 RAB1A NDEL1 TRAK1 HTT BICDL2 FYCO1 A0A8I3Q617 CCDC186 AP3B2 RAB27A PPFIA2 TOR1A BLOC1S3 HAP1 QTRT1 DNM3 SPG11 MYO5C SNCA IKBKG CDK5
TRIM46 MX1 MX2 SYN1 BICDL1 UNC13B MYO5A SYN2 KIF5B TRAK2 AP3S2 CTNNB1 DNM1 AP3M1 AP3D1 SYN3 CLN3 NLGN1 AP3B1 CADPS BLOC1S1 TESK1 STXBP3 RAB11A MREG
LIN7A NDE1 VPS33A LOC102153289 TMEM230 UNC13A STXBP2 PICALM RAB3A COPS5 SNAP91 OPN3 SYT11 CADPS2 KIF16B BLOC1S2 BLOC1S4 LIN7B DTNBP1 LIN7C AP3M2 UNC13C BSN AP3S1 SYNDIG1
SNAPIN

GO term: vesicle localization
Any process in which a vesicle or vesicles are transported to, and/or maintained in, a specific location.
Identifier: GO:0051648
Synonyms: cytoplasmic vesicle localization; establishment and maintenance of vesicle localization; vesicle localisation
Parent terms: is a organelle localization
Child terms with annotated genes: secretory granule localization (8); establishment of vesicle localization (67); pigment granule localization (9); synaptic vesicle localization (39)
